# baclofen

Organism: Homo sapiens
Source: DSigDB
Evidence: PubChem bioassay activity

Targets (3):
- NFKB1 (nuclear factor kappa B subunit 1): Potency 5.6234 uM
- NFE2L2 (NFE2 like bZIP transcription factor 2): Potency 9.2 uM
- ABCB1 (ATP binding cassette subfamily B member 1)
